# FK506 binding

Organism: Saccharomyces cerevisiae S288C
Source: Gene Ontology annotations
Aspect: molecular function
Evidence codes: IDA direct assay

Binding to a 23-membered macrolide lactone FK506.

Genes annotated directly (1):
- FPR2 (peptidylprolyl isomerase family protein FPR2): enables, IDA PMID:1380159

Identifier: GO:0005528
Parent terms: is a macrolide binding
